GO term: alpha-glucosidase activity
Species: Xenopus laevis
Database: Gene Ontology annotations
Description: Catalysis of the hydrolysis of terminal, non-reducing alpha-linked alpha-D-glucose residue with release of alpha-D-glucose.
Identifier: GO:0090599
Parent terms: is a glucosidase activity
Child terms with annotated genes: amylo-alpha-1,6-glucosidase activity (2); glucan 1,4-alpha-glucosidase activity (1); alpha-1,4-glucosidase activity (1); Glc3Man9GlcNAc2 oligosaccharide glucosidase activity (1); glucan 1,3-alpha-glucosidase activity (2); Glc2Man9GlcNAc2 oligosaccharide glucosidase activity (2)
Aspect: molecular function
Evidence codes: IEA electronic annotation

Genes annotated directly (2):
- ganc.L (glucosidase alpha, neutral C L homeolog): enables, IEA
- si.L (sucrase-isomaltase L homeolog): enables, IEA

Further genes annotated to more specific terms (6):
- agl.L (amylo-alpha-1,6-glucosidase and 4-alpha-glucanotransferase L homeolog)
- agl.S (amylo-alpha-1,6-glucosidase and 4-alpha-glucanotransferase S homeolog)
- gabpb2.S (GA binding protein transcription factor subunit beta 2 S homeolog)
- ganab.L (glucosidase II alpha subunit L homeolog)
- ganab.S (glucosidase II alpha subunit S homeolog)
- mogs.L (mannosyl-oligosaccharide glucosidase L homeolog)
